Factor: ZNF614 (zinc finger protein 614)
Species: Homo sapiens
Database: ChIP-Atlas target genes
Method: ChIP-seq peaks within 5 kb of the transcription start site, averaged over public experiments; at most 1,000 genes are listed

Genes ranked by mean peak score (1000):
NPAS4, IQSEC3, XKR7, DNAJA2, MTRNR2L2, MSH3, DHFR, INSM2, GPAM, MTRNR2L8, ZFYVE28, NKX1-1, MTRNR2L1, PUF60, ARMC9, LIN28A, HTR5A, KCNH7, FAM24A, RAB37, FOXP1, GLRA1, UTP3, CELSR3, SETD1B,
L1CAM, CPLX2, ALG10, SMIM17, BARHL1, EPHA10, H6PD, TYW3, CRYZ, CDK5RAP1, DLGAP3, IRF9, RNF103, RPL27, CHGB, IPO4, PRMT5, PRDX1, CP, GTF3C3, SIGLEC10, NUF2, SNAP25, WDR74, FAM86B2,
FRA10AC1, STX16, API5, TMEM107, SF3A3, KANSL3, FER1L5, RTBDN, MYT1, LHFPL5, VTA1, NMBR, TIGD1, EIF4E2, ERCC2, THAP3, COMMD2, PEX3, MFF, ADAT2, FAM86B1, KATNA1, PLEKHM3, NRL, MED23,
DCAF11, CYB5R4, NUP54, DPY19L4, POLR3E, INTS12, GSTCD, FAM227B, DTWD1, SH3YL1, ACP1, TACO1, MTF2, SLC39A3, SF3B6, FAM228B, POLR2J3, SLC45A4, DUX4, ARHGAP40, AARS2, RAD54L2, SLC44A1, WDR36, OPA1,
LRRC59, RANBP3, MAPK8IP2, SMG8, SPATA25, NEURL2, CTSA, RBM28, ADAM21, MRPL44, LTB4R2, LTB4R, CIDEB, ABCC6, PDE6D, COPS7B, PBOV1, CSTF1, AURKA, SNRPB, TBC1D19, RABGGTA, HPCA, CCDC88A, NDUFAF5,
METTL15, KIF18A, ESF1, MOB4, DCP1A, NRSN1, GLIPR1L1, CAPS2, TMEM101, DSTYK, TEX9, CHM, SST, LY6G5C, RBM45, PDE11A, PSMF1, MTIF2, MRPS18C, HELQ, NME1-NME2, NME1, H4C12, CCNL1, LSM12,
G6PC3, DHX16, GDAP1L1, DDX1, PSMD3, PIKFYVE, CYP21A2, ATP5MC3, PIK3R3, SLC24A1, INTS14, SCAND1, POGZ, RPS7, NOL7, NTSR2, SLC25A21, IFT38, C16orf90, WDR11, SCFD1, IL17B, VNN3P, FRG2C, ADNP,
UQCC1, NDUFAF1, ANKRD36C, RPL37, NPPB, OGDHL, TRIP4, SHF, HOXD1, CDK3, STMN3, RTEL1, SLC7A6OS, PRMT7, UNC80, SMARCD2, PPARD, MDP1, CHMP4A, TMEM242, DHRS4, CCNC, CABP7, GALK2, COPS2,
ATP5MC2, SRRM3, HMGN4, TMEM230, SNRPB2, NCOA3, DMAP1, RBM12, CPNE1, ZFP37, PCID2, CUL4A, TATDN3, NSL1, NSFL1C, EPRS1, DTD2, AURKAIP1, PPIP5K2, KCTD5, GIN1, SSBP1, FITM2, USPL1, LONP2,
HMGB1, ABCC11, SURF6, PPP4R3B, VGF, STAT3, DRG2, CDKN1C, ZBTB45, HEATR5A, CLCN3, ZNF529, ZNF843, STX18, CCL20, NUP153, MACC1, MRPS31, FAM187A, EFTUD2, DNAAF19, C17orf75, MRPL58, CPPED1, TOX4,
RAB2B, KLHL20, TRMT61B, E2F6, C6orf47, BAG6, APOM, AAR2, R3HCC1, INTS5, PTPN4, GTF2H2C_2, GTF2H2C, PAFAH2, NHLRC1, COX16, NGEF, AKAP19, TEFM, YARS1, S100PBP, TANK, MRPL53, ZNF286A, POLDIP3,
EIF2D, ATR, TOP3B, SIRT4, SLC30A6, CRLS1, CAPN11, BAIAP2, CA5A, ARMH3, CAMLG, TTC4, KCNH6, DDX18, SEC23A, UBOX5, POFUT3, FASTKD5, DNMT3A, MNAT1, SNX17, SCGN, EIF2B4, EIF1AD, DDX46,
BECN1, BANF1, NDUFS7, NDUFS3, KBTBD4, AP3S2, ATP2B2, RANBP2, BBS1, AASDH, SLC33A1, INHA, DCAF10, CDIP1, ZPBP2, IKZF3, ZNF846, ZER1, MAGOH, CRYM, DAD1, CDC73, MRPS23, EIF2B3, RBFOX2,
AHCTF1, TTI2, RETSAT, PSMA6, IDH3B, ARL6IP1, RXFP4, PABPN1, EIF2B5, DAGLB, AQR, TM9SF1, PTPRF, SDHAF3, PRICKLE4, FRS3, DOCK6, TSFM, G2E3, CWC25, SRP54, SPATA2, POLR2C, CCAR2, C8orf58,
C4B_2, C4B, H4C3, H1-6, CNNM3, GORASP2, DNAJC24, DCDC1, C19orf53, RWDD1, MRPL40, HIRA, MITD1, MIA2, EAPP, SECISBP2L, RPL23, TRIB1, MRPS10, FASTKD2, DNAJC19, NLRC4, COMMD1, C14orf93, SDR39U1,
DUS2, DDX28, CDIPT, BLOC1S5, ZNF484, TSLIG3B, TMEM181, RPL38, BMS1, ABT1, UBFD1, FST, EARS2, TMEM222, NUBPL, NPIPB9, EXOSC6, TVP23B, RPL10A, METTL8, DCAF17, NDUFA12, VPS25, NUP107, ZCCHC3,
TAF1C, KIF16B, DCP1B, ADAD2, SCAND3, TMEM169, PLAG1, PECR, CHCHD7, AP5S1, PPIL3, NIF3L1, KIF15, KIAA1143, INO80C, FN3K, CEBPE, LOC112694756, CCR7, B4GALT1, MRPL45, METTL9, KRR1, ZNHIT3, CHD8,
ORMDL3, HES3, WTAP, TCAF1, TBC1D13, SOD2, RTF2, MRPL38, F7, USP30, UGGT1, TOR1AIP2, TOR1AIP1, SVOP, OXA1L, COPS8, KIF22, CCT4, CCDC83, SULT1A4, SULT1A3, LIN54, GTF2H2, RAB5IF, POLG,
NBN, RALGAPA1, U2SURP, RSPH3, PLS1, HAAO, DNAJB3P, CASP8, RUVBL1, POLR2J, GMCL1, RBBP5, HECTD1, H4C15, H4C14, STAT1, RPS15, MARCHF7, DPP9, CCDC174, C2CD5, RSRP1, ZBTB40, COMMD4, TSPAN10,
SLC6A12, SH2B1, NPLOC4, TEX46, MBIP, KDM1A, CORO1C, SUPT7L, SLC4A1AP, GPR171, AHCY, NFKB2, GINS1, SEPTIN9, SCAMP5, ZNF451, TUT1, TBCB, CCDC107, ANGEL1, TIGD2, PYY, NAT8, NAGS, MAPKAP1,
HBS1L, FRG2, SNRPD1, SLC35A3, CFAP418, ARL8B, NCBP3, KDM3A, GPC6, ZKSCAN3, C2, ACTR3, ZNF391, VIRMA, KTI12, SNAP47, JMJD4, SRP19, LDAH, HINT3, EPM2A, GEMIN2, ASXL2, SCRT1, PPIAL4C,
JMJD1C, RTTN, PRORP, PPP2R3C, NCOA5, ZNF165, TOB2, RPS10-NUDT3, RPS10, LOC102724265, SACK1D, CRBN, TNXB, TBL3, RPL31, PET117, MMP24, KAT14, NOXA1, GCFC2, STOML2, NBPF1, TOMM5, SEC14L1, MARCHF4,
CRNKL1, CFAP61, SRCAP, LOC730183, FASTKD1, ZSCAN12, ZNF337, TAP1, PSMB9, NOL11, MAD2L1BP, ZC3H6, VPS29, RAD9B, LY6G6F-LY6G6D, LY6G6F, HAL, FUT5, ARSB, ABHD16A, SLC25A13, PCK2, MRPL10, LRRC46, ANKRD36,
ZNF501, EXD2, CFB, ABHD12, PPIAL4H, NAGK, CMTR2, ANXA2, ZNF461, TMEM186, PMM2, NFKBIA, TMEM14B, EIF3CL, EIF3C, ZNF76, ZNF184, TMEM170A, TCFL5, RCL1, MATCAP1, GPN1, EXOC3L1, CCDC121, NOC3L,
HNRNPD, KIDINS220, ZMYND8, UCKL1, PALB2, MIPOL1, H1-2, EIF3F, DDX41, DCTN5, CTNNB1, VWCE, NDUFAB1, CHMP7, CCNL2, ASNSD1, ASDURF, DBI, C2orf76, VAMP1, MEX3A, LMNA, ACIN1, TRDMT1, PDE4C,
HBQ1, HBA1, RPTOR, DHX8, BICD2, ZNF721, UBR3, PIGG, METTL5, TOMM34, TMEM14A, DUS1L, AGK, TMA16, FGA, CCL16, PCNA, GSTA4, BCAR1, ADRA1D, XRN2, POLE4, HP, C6orf89, MEMO1,
GMEB2, CDC16, BRF2, METTL3, LATS1, IL1R1, GPR158, USP32, TUFM, TIA1, EDEM2, SPAG16, CCDC43, WDR48, WASHC2C, USP19, STK25, SPG7, SCN11A, NME6, FBXO46, FBXO38, EPHX1, UQCC6, BNIP1,
SNRPE, FRG1, CRB1, ARHGAP18, SLC7A11, CITED2, ADAT1, PRPF18, NGDN, NFATC3, SLC51B, ZCCHC4, MAPK1IP1L, RPS8, PSMB5, MAP1LC3B, FBXO31, SGK1, RBBP9, PMPCB, KDM8, CMPK1, CCDC59, ZMPSTE24, CLK1,
UBA52, IFT56, SLC35B1, HEMK2, CUL3, DYNLT2, RPL5, ITGAE, GOSR1, FANCD2, ERMARD, ZFYVE27, TBP, PSMB1, ERCC6L2, POLR3D, PLXDC1, NEUROD1, TMT1B, HIBCH, FBF1, EEF2K, CCDC86, ANKS4B, TINF2,
RPS20, RPS15A, PGRMC2, MFAP3, FAM114A2, CTNNBL1, CDH15, TRIM74, TRIM73, MRPL39, MEIS1, MAN2C1, DPY30, CALM1, ALG1, VWC2L, TRPM1, THOC5, SAMD10, PTCD1, PRPF6, MLANA, KCNK12, CPSF4, ZC3HC1,
TTLL4, TRIM40, TNFRSF21, LUC7L, HEXIM1, ACVR1, ZKSCAN8, VPS33A, TMEM208, TAT, PTPN6, FBXL9P, FAM133B, C12orf57, TTI1, TMX3, RPRD1B, POLR1F, KNL1, DNAJC25-GNG10, DNAJC25, CCDC102B, TAF3, DHRS4L2, COX7A2,
ALDOB, AKTIP, FAM8A1, CDC5L, SPRED2, SOST, PSMB6, BPTF, AIP, WBP1, TRPC4AP, NR1H2, INO80B, NDUFB7, MYH7B, GSS, ERLIN2, TPRKB, PA2G4, KIFC1, ERBB3, EGFLAM, CD36, FAM194C, YIPF2,
WDR24, TIMM29, SAR1B, FABP1, THADA, SRSF2, SPC25, SERPINB1, NR1H3, NAT10, MFSD11, EIF4A3, EIF2S2, CBFA2T2, ADPGK, ACP2, TIMM22, LEMD2, SLC26A8, RPL29, PDE1C, PARP2, MAPK14, APOC3, APOA4,
SUN5, PGBD5, BPIFB2, WWOX, TXNDC9, TMC7, SLC25A36, EIF5B, ADCY10, ZNF425, ZNF398, SCAF11, B3GNT2, TEKT2, SCP2, CCDC150, ADPRS, PPP6R1, DYNC2I1, ANKRD39, ZNF350, UGT2B10, SERPIND1, SACM1L, PCDH9,
NCOA7, COIL, ZNF554, TRAPPC6B, PNN, MRPL17, CUEDC1, SPON2, SNRNP200, SLC17A9, OSGEPL1, MRPS15, ETFDH, CUL9, C4orf46, VCPKMT, PPIAL4A, MRPL3, CX3CL1, XRCC5, UBE2Q1, NOB1, NEK2, LARS2, H3C10,
H2BC13, H2AC13, GCLC, COPS4, ASF1A, AGPS, TOR4A, SLC12A5, POLR1H, LEMD3, COG7, TSN, TRMT6, SRSF11, RMND1, RIF1, PPID, MCM8, LRRC40, FOXJ3, EIF3G, CHRNB2, ASB2, DCPH1, VPS33B,
UGT1A1, TBCD, NOP16, HIGD2A, FAM177A1, DCTN1, COX18, CETN3, AP1G2, TMEM89, TMEM18, PNPT1, NFU1, URGCP-MRPS24, URGCP, TEX14, SLC37A4, RAD52, RAD51C, HPR, FAM53C, SLX9, CDC25C, UBE2Z, NXF1,
NPIPB6, FAM149B1, ECD, CDK5RAP3, ZNF3, RPS6, COPB1, SRP68, RRP15, RIN1, PRRG2, PAXBP1, NOSIP, NANP, GALR2, ANK1, SRFBP1, SLC25A51, NUDT13, MRPL1, EID2, C18orf21, ASB6, ARMC5, ALG10B,
PSMD7, MRPL16, ABCC10, TRAM1, DYNLT4, SPINK1, RBL1, LCMT1, ERCC5, BTBD19, ARL14EP, ZCCHC8, USP4, TRMO, REXO5, PSME3, MBNL2, ERI2, ZNFX1, ZFHX2, THTPA, RPL34, POLR3F, HEATR1, GSPT1,
GOT2, DZANK1, CHGA, TTLL2, TRMT11, TMEM106B, TK1, TEX261, NPM1, NET1, C15orf40, ABCB1, RPL22L1, GTF2B, EPS8, CRKL, CFAP20, BRMS1L, TCIRG1, RAF1, NOMO2, CRADD, ZC3H7A, PRDM7, MTERF1
